Organism: Aspergillus nidulans FGSC A4
Source: Gene Ontology annotations
Aspect: molecular function
Evidence codes: IEA electronic annotation

Genes annotated directly: enables, IEA (7):
- akr1 (putative aldehyde reductase (AKR1))
- ANIA_08488
- erf2
- pfa3
- pfa4
- pfa5
- swf1

Further genes annotated to more specific terms (4):
ANIA_03541, ANIA_10529, lcb2, lcbA

GO term: palmitoyltransferase activity
Catalysis of the transfer of a palmitoyl (CH3-[CH2]14-CO-) group to an acceptor molecule.
Identifier: GO:0016409
Parent terms: is a acyltransferase activity, transferring groups other than amino-acyl groups
Child terms with annotated genes: C-palmitoyltransferase activity (3); protein-cysteine S-palmitoyltransferase activity (7)
